Organism: Homo sapiens
Source: DisGeNET, all sources
Class: Finding

Score 0.1 to 0.3 (6):
FGF10 FGFR3 FGFR2 HOXA13 TBX5 SALL4

Disease: Small thenar eminence
UMLS: C1846474
